negative regulation of fatty acid metabolic process (GO:0045922)
Mus musculus, miEAA, GO Annotations indirect mature

microRNAs (8):
mmu-let-7b-5p, mmu-miR-1264-3p, mmu-miR-15a-5p, mmu-miR-340-5p, mmu-miR-742-3p, mmu-miR-7b-5p, mmu-miR-9-5p, mmu-miR-96-3p
